Gene list: Bladder Exstrophy
Species: Homo sapiens
Database: Enrichr library GeDiPNet 2023
Set type: genes associated with a disease
Resource: http://gedipnet.bicnirrh.res.in/

Genes (9):
- CDH11 (cadherin 11)
- ISL1 (ISL LIM homeobox 1)
- KRAS (KRas proto-oncogene, GTPase)
- MEGF6 (multiple EGF like domains 6)
- PAH (phenylalanine hydroxylase)
- PRAMENP (PRAME N-terminal like, pseudogene)
- PREX2 (phosphatidylinositol-3,4,5-trisphosphate dependent Rac exchange factor 2)
- TP63 (tumor protein p63)
- UPB1 (beta-ureidopropionase 1)
